# Substance Dependence

Organism: Homo sapiens
Source: Harmonizome dataset DisGeNET Gene-Disease Associations
Set type: disease
Association: gene-disease associations curated from genetic association studies
Measurement: genetic association by data aggregation from genome-wide association and other genetic association studies

A substance-related disorder that involves the continued use of alcohol or other drugs despite despite problems related to use of the substance. (Human Disease Ontology, DOID_9973)

Genes (153):
ABCC4, ABLIM1, ACHE, ADARB2, ADH1A, ADH4, ADH7, AFF3, AGBL4, AKAP7, AKR1A1, ALDH2, ANKK1, ANO4, APPL2, ATP1B1, BCAR3, BDNF, BPIFA2, C19orf18, C5orf63, CADPS2, CCDC91, CD274, CDCP1,
CDH13, CERS6, CFTR, CHCHD3, CHD1L, CHRM2, CHRNA5, CNR1, COL25A1, COLEC12, COMT, CSMD1, CSMD3, CSRNP3, CSRP3, CTNNA3, CXCL14, CYP2B6, CYP2D6, DDX1, DISC1, DNAH8, DOCK1, DRD1, DRD2,
DRD4, DRD5, DSCAM, EHHADH, EIPR1, ETV6, F2R, FAAH, FAM184A, FAM184B, FAM53B, FARP1, FHIT, FHOD3, FKBP15, FKBP5, FRMD4A, GABRA2, GABRG2, GBA3, GRIA4, GRIK2, GRM5, GRM7, HSPA12A,
HTR1B, HYCC1, INSR, KLF12, LDLRAD3, LIMCH1, LRMDA, MACROD2, MAOA, MKNK1, MPC1, MPP7, MSRA, MYO5C, MYO6, NCAM1, NME7, NPY, NRCAM, NRG1, NRXN3, OPRD1, OPRK1, OPRM1, OR51E1,
PACS1, PARVA, PATJ, PBX1, PCDH15, PDE1C, PDLIM7, PDYN, PENK, PIWIL1, PKNOX2, PLA2R1, PMAIP1, POLR1D, POMC, PPP1R1B, PRKCE, PRKCH, PRPF4, QSOX1, RAD51B, RGS17, RGS20, RHBDD3, RTL6,
SAMD4A, SEMA6D, SERPINA1, SIGMAR1, SLC10A2, SLC18A2, SLC22A3, SLC2A13, SLC45A2, SLC6A4, SLK, SPMIP5, SYNE1, TENM2, THSD4, TIAM2, TMPRSS7, TTC12, TTC21B, WASF2, WDR11, XKR4, XPO6, XYLT1, ZNF366,
ZNF385D, ZNF606, ZNF804A

Link: https://www.disgenet.org/browser/0/1/0/C0038580
